Organism: Sus scrofa
Source: Gene Ontology annotations
Aspect: molecular function
Evidence codes: EXP inferred from experiment; IBA biological aspect of ancestor; IEA electronic annotation

Genes annotated directly (3):
- ACO2 (aconitase 2): enables, EXP PMID:10631981; IEA; IBA
- IREB2 (iron responsive element binding protein 2): enables, IBA
- ACO1 (aconitase 1): enables, IEA; IBA

GO term: aconitate hydratase activity
Catalysis of the reaction: citrate = isocitrate. The reaction occurs in two steps: (1) citrate = cis-aconitate + H2O, (2) cis-aconitate + H2O = isocitrate. This reaction is the interconversion of citrate and isocitrate via the labile, enzyme-bound intermediate cis-aconitate. Water is removed from one part of the citrate molecule and added back to a different atom to form isocitrate.
Identifier: GO:0003994
Synonyms: aconitase activity
Parent terms: is a hydro-lyase activity
